reproductive system development
Rattus norvegicus, Gene Ontology annotations

The progression of the reproductive system over time from its formation to the mature structure. The reproductive system consists of the organs that function in reproduction.

Identifier: GO:0061458
Parent terms: is a system development
Child terms with annotated genes: male genitalia development (25); reproductive structure development (432)
Aspect: biological process
Further genes annotated only to more specific terms: 430
Evidence codes: IEA electronic annotation; IEP expression pattern; ISO sequence orthology

Genes annotated directly (2):
- Ppp1r9b (protein phosphatase 1, regulatory subunit 9B): involved in, IEP PMID:18096161
- Dnaaf11 (dynein axonemal assembly factor 11): involved in, IEA; ISO

Genes annotated directly: acts upstream of or within, ISO (5):
- Ar (androgen receptor)
- Ndufs6 (NADH:ubiquinone oxidoreductase subunit S6)
- Plekha5 (pleckstrin homology domain containing A5)
- Spata22 (spermatogenesis associated 22)
- Ube2q1 (ubiquitin conjugating enzyme E2 Q1)
